GO term: N-terminal protein myristoylation
Species: Candida parapsilosis CDC317
Database: Gene Ontology annotations
Description: The covalent attachment of a myristoyl group to the N-terminal amino acid residue of a protein.
Identifier: GO:0006499
Parent terms: is a N-terminal protein lipidation; is a protein myristoylation
Aspect: biological process
Evidence codes: IEA electronic annotation

Genes annotated directly (1):
- NMT1 (glycylpeptide N-tetradecanoyltransferase): acts upstream of or within, IEA
